Organism: Homo sapiens
Source: GenCC gene-disease validity submissions

Genes (1):
- SRY (sex determining region Y): strong (x-linked, PanelApp Australia) PMID:9143916 PMID:15863672

Disease: 46,XX sex reversal 1
Identifier: MONDO:0100250
